Disease: autosomal recessive cerebral arteriopathy with subcortical infarcts and leukoencephalopathy 1
Species: Rattus norvegicus
Database: Rat Genome Database disease ontology annotations
Description: A CADASIL characterized by the onset of neurologic symptoms in infancy or early childhood that has material basis in homozygous or compound heterozygous mutations in the NOTCH3 gene on chromosome 19p13.
Identifier: DOID:0061227
Synonyms: CARASIL1
Parent terms: is a autosomal recessive disease; is a CADASIL; is a cerebral infarction; is a Leukoencephalopathies
Evidence codes: ISO sequence orthology

Genes annotated directly (1):
- Notch3 (notch receptor 3): ISO from OMIM; ISO from ClinVar PMID:20301673
